Organism: Homo sapiens
Source: Probes & Drugs

Targets (7):
- HIPK3 (homeodomain interacting protein kinase 3): cellular pActivity 5.09
- HIPK1 (homeodomain interacting protein kinase 1): cellular pActivity 5.43
- STK17A (serine/threonine kinase 17a): biochemical pActivity 6.36
- CSNK2A2 (casein kinase 2 alpha 2): inhibitor; biochemical pActivity 8.64; cellular pActivity 5.89
- CSNK2A1 (casein kinase 2 alpha 1): inhibitor; biochemical pActivity 8.38; cellular pActivity 5.85
- HIPK2 (homeodomain interacting protein kinase 2): cellular pActivity 5.47
- DYRK2 (dual specificity tyrosine phosphorylation regulated kinase 2): cellular pActivity 6.36

Compound: SGC-CK2-1
